Disease: Experimental Organism Basal Cell Carcinoma
Species: Homo sapiens
Database: DisGeNET, all sources
UMLS: C3811653
Class: Neoplastic Process

Score 0.1 to 0.3 (10):
- BCL2 (BCL2 apoptosis regulator)
- CDKN2A (cyclin dependent kinase inhibitor 2A)
- GLI1 (GLI family zinc finger 1)
- GLI2 (GLI family zinc finger 2)
- GSTM1 (glutathione S-transferase mu 1)
- MC1R (melanocortin 1 receptor)
- PTCH1 (patched 1)
- PTGS2 (prostaglandin-endoperoxide synthase 2)
- SMO (smoothened, frizzled class receptor)
- TP53 (tumor protein p53)

Score below 0.1, mostly text-mined (427):
CTNNB1, IL6, IL10, EGFR, TNF, BRAF, ERCC2, MT-CO2, MTCO2P12, STAT3, VDR, H3P10, CD34, GSTT1, PIK3CA, ACTB, ACE, GSTP1, CXCL8, MMP11, PIK3CB, PIK3CD, PIK3CG, RPE65, TAC1,
TP63, PTCH2, YAP1, PPP1R13L, HPGDS, AGT, AKT1, FAS, CCND1, CASP8, CDKN2B, FN1, GDF1, HIF1A, IL2, KRT5, KRT19, MMP9, MTHFR, MYB, MYCN, RNH1, CXCL12, SHH, UVRAG,
XRCC1, XRCC3, CXCR4, PDE5A, CKAP4, TLR7, SUFU, SHC3, LOC110806263, ALK, APC, FASLG, AR, ASIP, BMI1, RUNX3, CD68, CTSH, CYLD, CYP2B6, CYP2D6, DEFB1, DSG2, ELN, ERCC1,
FOXM1, GSTM3, HLA-C, HRAS, ICAM1, IFNG, IGFBP2, IRF4, LGALS3, SMAD2, MLH1, MMP13, MSH2, MT-CO1, NOTCH1, OCA2, OGG1, PCNA, MAPK3, MAP2K7, PTGS1, REN, S100A7, SFRP5, SOX2,
TGFB1, TGFB2, TGM3, TWIST1, TYR, VEGFA, XPA, XPC, BAP1, LATS1, FST, SIRT1, SETD2, CD274, SLC45A2, KRT20, CLPTM1L, LIAT1, CD24, PLIN2, ADRA1A, ADRA2B, AGTR1, AGTR2, AKT2,
ANXA1, APOA1, APOE, ATF4, ATR, BAAT, BAX, BCAT2, BGN, BNC1, BMP2, BRCA1, BRCA2, BRS3, CALB2, RUNX2, CD3E, CD38, CDX2, CHKA, CHRM2, CHUK, COMP, CRABP1, CREBBP,
CRK, CRP, MAPK14, CSF2, CCN2, CTLA4, CTSK, CYP1A1, CYP24A1, CYP27A1, CYP27B1, BRINP1, DCN, DEFB4A, NQO1, DSG3, S1PR3, EDN1, EDNRA, EGF, EIF4E, ERBB2, ERCC4, ERCC6, ESR1,
ESR2, ETFA, PTK2B, FAP, FCGR1A, FCGR1BP, FGF2, FGFR3, FGFR2, FGFR4, FOXC2, FOXE1, FLT1, FOS, MTOR, GAP43, GATA3, GC, GEM, GJA1, GLI3, GLRX, CXCR3, GPR42, NR3C1,
HAL, HAS3, HGF, HLA-DRB1, HMGB1, HMGA1, HOXB4, HES1, HTR2A, IFNA1, IFNA13, IGFBP7, CCN1, IL1B, IL2RA, IL17A, ILK, ING1, ING2, CXCL10, ISG20, ITGAM, ITGB1, IVL, JUN,
KIR2DS3, KIR3DL1, KRAS, LCN2, SMAD4, SMAD7, MAL, MCL1, MDM2, KITLG, CXCL9, MME, MMP2, MMP3, MMP8, CD200, MRC1, MSI1, MUC1, MYCLP1, NCAM1, NDUFA1, NEO1, NFIB, NID1,
NNMT, NT5E, ODC1, SERPINE1, PRKN, PDCD1, PDGFA, PDGFRA, PDGFRB, PFN1, PGF, PI3, PLAGL1, PLAUR, PMS2, POMC, PPT1, PRKAA1, PRKAA2, PRKAB1, MAPK1, PTPN14, PTPRC, RARB, ROS1,
S100A4, SC5D, CCL2, CCL5, CXCL11, SIAH1, SMARCA4, SOAT1, SOD2, SOX9, SOX10, SRPK1, SSTR4, STAT1, STAT5A, STAT5B, STAT6, STK11, TBX1, TAFAZZIN, TCF7L2, TDO2, TEK, TERT, TGFB3,
TGFBR1, TGFBR2, TLE1, TNFRSF1B, TP53BP1, NR1H2, VIM, WNT1, WNT5A, XRCC2, ZNF24, ZNF189, AIMP2, SLC25A16, HMGA2, SLC7A5, HYAL3, LGR5, WASL, PRC1, SLC7A7, DNAJA3, LPAR2, KLF4, GRAP2,
NTN1, NAMPT, BTN3A3, IFI30, AHSA1, PDPN, IGF2BP1, CXCR6, POLR1G, HPSE, ERP29, RASSF1, RNF139, PHLDA1, SIRT2, DKK1, ARC, MAU2, SIRT3, SLC7A8, RNF19A, POT1, POLDIP2, RGS22, GREM1,
INVS, INTU, SLC27A6, HIPK2, IL22, DESI2, LEF1, TRPV2, SIRT6, IL23A, BCOR, PINX1, NEIL3, EXOC2, PBK, RGMA, ACKR3, AS3MT, CCAR2, GRHL3, RHOU, NABP2, MUL1, GALNT14, ZFHX4,
MUS81, TNKS2, COL18A1, HM13, TEX101, LMLN, CIMAP1A, NLRP3, CIMAP3, FLACC1, SLCO6A1, KLF14, PASD1, ACTRT1, ODF4, CBLL2, SLC25A43, SPATA19, ZNF396, ADGRE4P, UBAC2, CLEC4G, LINC01193, ZACN, PADI6,
GSTK1, SLC27A1, LIN28B, MIR143, MIR184, MIR205, MIR21, MIR223, MIR34A, MIR375, MIR425, MIR433, MIR451A, MIR542, MIR576, MIR590, MIR708, FCGR1CP, HBD, DEFB4B, BCC1, BCC2, BCC4, MIR3196, LUCAT1,
MICA, MIR5582
